Relations of Homo sapiens PLEKHO1 in curated interaction databases, through Pathway Commons

PLEKHO1 interacts with ADAM33 (BioGRID) [PMID 32296183]; AKT1 (BioGRID) [PMID 17942896]; AKT2 (BioGRID) [PMID 17942896]; AKT3 (BioGRID) [PMID 17942896]; AMY1A (BioGRID) [PMID 33961781]; AMY1B (BioGRID) [PMID 33961781]; AMY1C (BioGRID) [PMID 33961781]; BNIP2 (IntAct/BioGRID) [PMID 32296183]; BRICD5 (IntAct/BioGRID) [PMID 32296183]; C10orf88 (IntAct/BioGRID) [PMID 18230642, 18624398]; C4orf3 (IntAct/BioGRID) [PMID 32296183]; CAPZA1 (IntAct/BioGRID) [PMID 28514442, 33961781]; CAPZA2 (IntAct/BioGRID) [PMID 26186194, 28514442, 33961781]; CAPZB (IntAct/BioGRID) [PMID 28514442, 33961781, 35271311]; CASP3 (BIND) [PMID 15706351]; CENPV (IntAct/BioGRID) [PMID 28514442, 33961781]; CEP19 (IntAct/BioGRID) [PMID 32296183]; COL8A2 (BioGRID) [PMID 32296183]; CSNK2A1 (BioGRID/HPRD) [PMID 10799509]; CYP4F2 (IntAct/BioGRID) [PMID 32296183]; DDX31 (IntAct/BioGRID) [PMID 28514442, 33961781]; DDX51 (IntAct/BioGRID) [PMID 28514442, 33961781]; DNAJB1 (IntAct/BioGRID) [PMID 18230642, 18624398]; DOK2 (IntAct/BioGRID) [PMID 28514442, 33961781]; FLNB (IntAct/BioGRID) [PMID 18230642, 18624398].
PLEKHO1 interacts with FLNC (IntAct/BioGRID) [PMID 28514442, 33961781]; FTSJ3 (IntAct/BioGRID) [PMID 28514442, 33961781]; FXR1 (IntAct/BioGRID) [PMID 28514442, 33961781]; GLYR1 (IntAct/BioGRID) [PMID 28514442]; GTPBP10 (IntAct/BioGRID) [PMID 28514442, 33961781]; GTPBP2 (IntAct/BioGRID) [PMID 28514442, 33961781]; HRAS (IntAct/BioGRID) [PMID 30194290]; IFI35 (IntAct/BioGRID) [PMID 18230642, 18624398]; JUN (BIND) [PMID 15706351]; JUND (BIND) [PMID 15706351]; KBTBD7 (IntAct/BioGRID) [PMID 28514442]; KRAS (IntAct/BioGRID) [PMID 30194290]; LRP10 (IntAct/BioGRID) [PMID 32296183]; MMD (IntAct/BioGRID) [PMID 32296183]; MYBBP1A (IntAct/BioGRID) [PMID 28514442]; NAPB (IntAct/BioGRID) [PMID 32296183]; NLE1 (IntAct/BioGRID) [PMID 28514442, 33961781]; NMNAT1 (IntAct/BioGRID) [PMID 28514442, 33961781]; NOC2L (IntAct/BioGRID) [PMID 28514442, 33961781]; NOC3L (IntAct/BioGRID) [PMID 28514442]; NRAS (IntAct/BioGRID) [PMID 30194290]; NVL (IntAct/BioGRID) [PMID 28514442, 33961781]; ODAD1 (BioGRID) [PMID 33961781]; OGT (BioGRID) [PMID 32994395]; PDCD11 (IntAct/BioGRID) [PMID 28514442, 33961781].
PLEKHO1 interacts with PDIA6 (IntAct/BioGRID) [PMID 30021884]; PPAN (IntAct/BioGRID) [PMID 28514442]; PSMC1 (IntAct) [PMID 23032291]; PSMC5 (IntAct/BioGRID) [PMID 23032291]; RBM28 (BioGRID) [PMID 33961781]; RPL26L1 (IntAct/BioGRID) [PMID 28514442, 33961781]; RPL3 (IntAct/BioGRID) [PMID 28514442]; RPL5 (IntAct/BioGRID) [PMID 28514442]; RPS20 (IntAct/BioGRID) [PMID 18230642, 18624398]; RYBP (IntAct) [PMID 34316702]; SDAD1 (IntAct/BioGRID) [PMID 28514442]; SEC24D (IntAct/BioGRID) [PMID 28514442, 33961781]; SMAD5 (BioGRID) [PMID 18641638]; SMURF1 (BIND/IntAct/BioGRID/HPRD) [PMID 15761153, 18641638, 20484049, 20580715, 21382345, 22152476 and 1 more]; SPTY2D1 (IntAct/BioGRID) [PMID 28514442, 33961781]; STAU1 (IntAct/BioGRID) [PMID 28514442]; SUPT5H (IntAct/BioGRID) [PMID 28514442]; THSD7B (IntAct/BioGRID) [PMID 32296183]; TMEM218 (IntAct/BioGRID) [PMID 32296183]; TNF (IntAct/BioGRID) [PMID 32296183]; TRAF3IP3 (IntAct/BioGRID) [PMID 32296183]; TRAF6 (BioGRID) [PMID 24777252]; TRAM1L1 (IntAct/BioGRID) [PMID 32296183]; TRMT1L (IntAct/BioGRID) [PMID 28514442, 33961781]; TSPAN33 (IntAct/BioGRID) [PMID 32296183].
PLEKHO1 interacts with TSPO2 (IntAct/BioGRID) [PMID 32296183]; UBA6 (IntAct/BioGRID) [PMID 28514442, 33961781]; URB1 (IntAct/BioGRID) [PMID 28514442, 33961781]; USP7 (IntAct/BioGRID/HPRD) [PMID 16713569, 28514442]; VAMP3 (IntAct/BioGRID) [PMID 32296183]; WDR45B (IntAct/BioGRID) [PMID 28514442, 33961781]; ZFPL1 (IntAct/BioGRID) [PMID 32296183].